StemCell_Leong06_58genes
Homo sapiens, GeneSigDB

Table 1. Microarray data of 58 representative human genes exhibiting significantly altered transcription profiles in response to EV71 strain MS/7423/87 infection of RD cells at 20 h p.i. Upregulated and downregulated transcripts are indicated as ‘+’ and ‘–’ values respectively.

Tissue: Stem Cell
Study organism: Human
Platform: Custom cDNA Array
Source paper: PMID 16548883, Table11

Genes (58):
- CYP2C19 (cytochrome P450 family 2 subfamily C member 19)
- ADH6 (alcohol dehydrogenase 6 (class V))
- PTP4A2 (protein tyrosine phosphatase 4A2)
- BNIP3 (BCL2 interacting protein 3)
- APOB (apolipoprotein B)
- PCDH9 (protocadherin 9)
- CHRM2 (cholinergic receptor muscarinic 2)
- EIF4A2 (eukaryotic translation initiation factor 4A2)
- EEF1G (eukaryotic translation elongation factor 1 gamma)
- DLAT (dihydrolipoamide S-acetyltransferase)
- DKC1 (dyskerin pseudouridine synthase 1)
- GTF2F1 (general transcription factor IIF subunit 1)
- SNX2 (sorting nexin 2)
- COX7A2L (cytochrome c oxidase subunit 7A2 like)
- CCT8 (chaperonin containing TCP1 subunit 8)
- CDK6 (cyclin dependent kinase 6)
- RTN4 (reticulon 4)
- H1-10 (H1.10 linker histone)
- HSPA8 (heat shock protein family A (Hsp70) member 8)
- XPR1 (xenotropic and polytropic retrovirus receptor 1)
- RPS3A (ribosomal protein S3A)
- NKX2-5 (NK2 homeobox 5)
- LIPT1 (lipoyltransferase 1)
- TAP1 (transporter 1, ATP binding cassette subfamily B member)
- ACTC1 (actin alpha cardiac muscle 1)
- KRAS (KRas proto-oncogene, GTPase)
- LGALS1 (galectin 1)
- PSMA2 (proteasome 20S subunit alpha 2)
- INSR (insulin receptor)
- NEDD4 (NEDD4 E3 ubiquitin protein ligase)
- DCLK1 (doublecortin like kinase 1)
- FEZ2 (fasciculation and elongation protein zeta 2)
- CLU (clusterin)
- RER1 (retention in endoplasmic reticulum sorting receptor 1)
- POU3F1 (POU class 3 homeobox 1)
- CHEK1 (checkpoint kinase 1)
- DUSP6 (dual specificity phosphatase 6)
- ATP5MC3 (ATP synthase membrane subunit c locus 3)
- ODC1 (ornithine decarboxylase 1)
- AGTR1 (angiotensin II receptor type 1)
- PIM2 (Pim-2 proto-oncogene, serine/threonine kinase)
- TPMT (thiopurine S-methyltransferase)
- IL12A (interleukin 12A)
- TPT1 (tumor protein, translationally-controlled 1)
- DDX5 (DEAD-box helicase 5)
- TNNT1 (troponin T1, slow skeletal type)
- NAP1L3 (nucleosome assembly protein 1 like 3)
- DNM1L (dynamin 1L)
- NPC2 (NPC intracellular cholesterol transporter 2)
- RB1 (RB transcriptional corepressor 1)
- RPL37A (ribosomal protein L37a)
- MIF (macrophage migration inhibitory factor)
- PBX3 (PBX homeobox 3)
- SOD1 (superoxide dismutase 1)
- TGFA (transforming growth factor alpha)
- AP1S1 (adaptor related protein complex 1 subunit sigma 1)
- FKBP1A (FKBP prolyl isomerase 1A)
- ACTA2 (actin alpha 2, smooth muscle)
